GRIK1
Homo sapiens, Harmonizome dataset Pathway Commons Protein-Protein Interactions

glutamate receptor, ionotropic, kainate 1. Glutamate receptors are the predominant excitatory neurotransmitter receptors in the mammalian brain and are activated in a variety of normal neurophysiologic processes. This gene product belongs to the kainate family of glutamate receptors, which are composed of four subunits and function as ligand-activated ion channels. The subunit encoded by this gene is subject to RNA editing (CAG->CGG; Q->R) within the second transmembrane domain, which is thought to alter the properties of ion flow. Alternative splicing, resulting in transcript variants encoding different isoforms, has been noted for this gene. [provided by RefSeq, Jul 2008] (NCBI Entrez Gene Database, 2897)

Link: http://www.ncbi.nlm.nih.gov/gene/2897
Set type: interacting protein
Association: protein-protein associations from low-throughput or high-throughput protein-protein interaction data
Measurement: association by data aggregation

Genes (26):
- CAPN6 (calpain 6)
- PICK1 (protein interacting with PRKCA 1)
- CAPN3 (calpain 3)
- UBC (ubiquitin C)
- HOMER1 (homer scaffold protein 1)
- SDCBP (syndecan binding protein)
- CAPN1 (calpain 1)
- CAPN11 (calpain 11)
- CAPNS2 (calpain small subunit 2)
- CAPN12 (calpain 12)
- CAPN2 (calpain 2)
- CAPN9 (calpain 9)
- CAPN7 (calpain 7)
- FLNA (filamin A)
- CAPN5 (calpain 5)
- RAC1 (Rac family small GTPase 1)
- RHOG (ras homolog family member G)
- CAPNS1 (calpain small subunit 1)
- RAC2 (Rac family small GTPase 2)
- MAP3K10 (mitogen-activated protein kinase kinase kinase 10)
- RHOJ (ras homolog family member J)
- DLG4 (discs large MAGUK scaffold protein 4)
- PRKCB (protein kinase C beta)
- RHOQ (ras homolog family member Q)
- GRIP1 (glutamate receptor interacting protein 1)
- CAPN10 (calpain 10)
